GO term: protein adenylylation
Species: Rattus norvegicus
Database: Gene Ontology annotations
Description: The addition of an adenylyl group (adenosine 5'-monophosphate; AMP) to a protein amino acid.
Identifier: GO:0018117
Synonyms: protein adenylation; protein amino acid adenylylation; protein AMPylation
Parent terms: is a protein nucleotidylation
Aspect: biological process
Evidence codes: IBA biological aspect of ancestor; ISS sequence or structural similarity

Genes annotated directly (1):
- Ficd (FIC domain protein adenylyltransferase): involved in, ISS; IBA
